Organism: Schizosaccharomyces pombe
Source: Gene Ontology annotations
Aspect: biological process
Evidence codes: IBA biological aspect of ancestor; IEA electronic annotation; NAS non-traceable author statement

Genes annotated directly (4):
- psl1 (pho85 family cyclin): involved in, NAS
- dfp1 (Hsk1-Dfp1 kinase complex regulatory subunit Dfp1): involved in, IBA
- rad4 (BRCT domain protein Rad4): involved in, IEA
- pef1 (cyclin-dependent protein kinase Pho85/PhoA-like Pef1): involved in, IBA

Further genes annotated to more specific terms (120):
- mdb1 (BRCT domain protein Mdb1)
- sfr1 (DNA recombination mediator Sfr1)
- pom1 (DYRK family cell polarity protein kinase Pom1)
- mph1 (dual-specificity protein kinase Mph1)
- bub1 (protein kinase Bub1)
- mcs4 (response regulator Mcs4)
- rad24 (14-3-3 protein Rad24)
- hcn1 (anaphase-promoting complex TPR lobe accessory factor subunit Hcn1/Apc12)
- tsc1 (Rheb GAP, hamartin Tsc1)
- par1 (serine/threonine protein phosphatase PP2A regulatory subunit B-56 Par1)
- dnt1 (nucleolar protein Dnt1)
- zds1 (zds family phosphatase type A regulator Zds1)
- cig1 (G1/S-specific B-type cyclin Cig1)
- slp1 (ubiquitin ligase Slp1)
- pyp3 (protein tyrosine phosphatase Pyp3)
- cut9 (anaphase-promoting complex TPR lobe subcomplex subunit Cut9/Apc6)
- ssp1 (calcium/calmodulin-dependent (CaMKK) protein kinase Ssp1)
- rfc4 (DNA replication factor C complex subunit Rfc4)
- srk1 (MAPK-activated protein kinase Srk1)
- klp6 (kinesin-8 family plus-end directed microtubule motor Klp6)
- nur1 (protein nur1)
- apc11 (anaphase-promoting complex ubiquitin -protein ligase E3 subunit Apc11)
- pim1 (RCC1 family Ran GEF)
- cmk2 (MAPK-activated protein kinase Cmk2)
- mek1 (meiosis-specific serine/threonine protein kinase)
- spc7 (outer kinetochore KNL network protein, KNL-1 family member, blinkin, Spc7)
- hhp2 (serine/threonine protein kinase (CK1 family) Hhp2)
- igo1 (serine/threonine protein phosphatase inhibitor Igo1)
- cdc10 (DNA-binding transcription factor, MBF transcription factor complex subunit Cdc10)
- sds23 (protein sds23)
- puc1 (G1 cyclin Puc1)
- cdr1 (serine/threonine protein kinase (NIM1 family) Cdr1/Nim1)
- ubc11 (ubiquitin-conjugating enzyme E2-C Ubc11)
- cek1 (serine/threonine protein kinase Cek1)
- gcn2 (eIF2 alpha kinase Gcn2)
- sos7 (protein sos7)
- bub3 (mitotic spindle checkpoint WD repeat protein Bub3)
- crs1 (cyclin Crs1)
- cig2 (G1/S-specific B-type cyclin Cig2)
- skp1 (SCF ubiquitin ligase complex subunit Skp1)
- sty1 (mitogen-activated protein kinase Sty1)
- rad3 (ATR checkpoint kinase Rad3)
- hta2 (histone H2A beta)
- nif1 (SEL1/TPR repeat protein, protein kinase inhibitor Nif1)
- rum1 (CDK inhibitor Rum1)
- hus1 (checkpoint clamp complex protein Hus1)
- rfc3 (DNA replication factor C complex subunit Rfc3)
- ark1 (aurora kinase)
- syt22 (guanyl-nucleotide exchange factor)
- SPOM_SPAC6B12.13 (protein phosphatase inhibitor)
- mad1 (mitotic spindle checkpoint protein Mad1)
- mrc1 (claspin)
- srw1 (substrate-specific mitotic G1 APC coactivator Srw1/Ste9)
- csk1 (cyclin-dependent kinase-activating kinase Csk1)
- arf6 (ADP-ribosylation factor-like protein Arf6)
- mes1 (protein Mes1)
- byr4 (two-component GAP Byr4)
- hsk1 (Dbf4(Dfp1)-dependent protein kinase Hsk1)
- cmk1 (calcium/calmodulin-dependent protein kinase Cmk1)
- ppk18 (serine/threonine protein kinase Ppk18)
- cdc13 (G2/M B-type cyclin Cdc13)
- cdc2 (cyclin-dependent protein kinase Cdk1/Cdc2)
- rad25 (14-3-3 protein Rad25)
- rad50 (DNA repair protein Rad50)
- plo1 (Polo kinase Plo1)
- pat1 (serine/threonine protein kinase Ran1/Pat1)
- rqh1 (RecQ type DNA helicase Rqh1)
- eme1 (Holliday junction resolvase subunit Eme1)
- mre11 (Mre11 nuclease)
- wis1 (mitogen-activated protein kinase kinase Wis1)
- clp1 (Cdc14 family protein phosphatase Clp1)
- mad3 (mitotic spindle checkpoint protein Mad3)
- chk1 (protein kinase Chk1)
- apc5 (anaphase-promoting complex platform subcomplex scaffold TPR subunit Apc5)
- swi3 (replication fork protection complex subunit Swi3)
- dma1 (mitotic spindle checkpoint ubiquitin ligase Dma1)
- ase1 (antiparallel microtubule cross-linking factor Ase1)
- sds22 (serine/threonine protein phosphatase PP1 regulatory subunit Sds22)
- sid2 (serine/threonine protein kinase (NDR family) Sid2)
- mik1 (M phase inhibitor protein kinase Mik1)
- cut12 (protein Cut12)
- fin1 (NIMA-like serine/threonine protein kinase Fin1)
- sck2 (serine/threonine protein kinase S6K family Sck2)
- rad9 (checkpoint clamp complex protein Rad9)
- rfc2 (DNA replication factor C complex subunit Rfc2)
- cdc45 (DNA replication pre-initiation complex subunit Cdc45)
- tel1 (ATM checkpoint kinase)
- par2 (serine/threonine protein phosphatase PP2A regulatory subunit B-56 Par2)
- crb2 (DNA repair protein)
- ctp1 (CtIP family endonuclease)
- tor2 (TORC1 serine/threonine protein kinase Tor2)
- tor1 (TORC2 serine/threonine protein kinase Tor1)
- mus81 (Holliday junction resolvase subunit Mus81)
- cds1 (replication checkpoint kinase cds1)
- cdt1 (DNA replication licensing factor Cdt1)
- rad1 (checkpoint clamp complex protein Rad1)
- ubc4 (ubiquitin-conjugating enzyme Ubc4)
- dis2 (type 1 serine/threonine-protein phosphatase catalytic subunit Dis2)
- lkh1 (dual-specificity)
- mpr1 (histidine-containing response regulator phosphotransferase Mpr1)
- set9 (histone lysine H4-K20 methyltransferase Set9)
- gcn1 (translation initiation regulator Gcn1)
- cdr2 (serine/threonine protein kinase Cdr2)
- mad2 (mitotic spindle checkpoint protein Mad2)
- ppa2 (serine/threonine protein phosphatase PP2A catalytic subunit Ppa2)
- rad26 (ATR checkpoint kinase regulatory subunit Rad26)
- pas1 (cyclin Pas1)
- cdc25 (protein tyrosine phosphatase Cdc25)
- cut23 (anaphase-promoting complex TPR lobe subcomplex subunit Apc8)
- nbs1 (Mre11 complex BRCT domain subunit Nbs1)
- wee1 (protein kinase Wee1)
- swi1 (replication fork protection complex subunit Swi1)
- tsc2 (Rheb GAP, tuberin Tsc2)
- klp5 (kinesin-8 family plus-end directed microtubule motor Klp5)
- rad17 (RFC-like checkpoint protein Rad17)
- sin1 (MAP kinase-interacting protein Sin1)
- elg1 (DNA replication factor C complex subunit Elg1)
- rfc5 (DNA replication factor C complex subunit Rfc5)
- pab1 (serine/threonine protein phosphatase PP2A regulatory subunit B-55 Pab1)
- hta1 (histone H2A alpha)

GO term: regulation of cell cycle phase transition
Any process that modulates the frequency, rate or extent of cell cycle phase transition.
Identifier: GO:1901987
Synonyms: cell cycle control; regulation of cell cycle transition
Parent terms: is a regulation of cell cycle process
Regulates: regulates cell cycle phase transition
Child terms with annotated genes: regulation of cell cycle checkpoint (11); negative regulation of cell cycle phase transition (88); positive regulation of cell cycle phase transition (49); regulation of mitotic cell cycle phase transition (105); regulation of meiotic cell cycle phase transition (14); regulation of metaphase/anaphase transition of cell cycle (32); regulation of cell cycle G2/M phase transition (61); regulation of cell cycle G1/S phase transition (18)
